# 1,5-isoquinolinediol

Organism: Homo sapiens
Source: DSigDB
Evidence: ChEMBL activity

Targets (2):
- EHMT2 (euchromatic histone lysine methyltransferase 2): Potency 25118.9 nM
- HSD17B10 (hydroxysteroid 17-beta dehydrogenase 10): Potency 31622.8 nM; Potency 25118.9 nM
